Gene set: meningeal
Species: Homo sapiens
Database: Harmonizome dataset GeneRIF Biological Term Annotations
Set type: biological term
Association: gene-biological term associations from literature-supported statements describing functions of genes
Measurement: association by literature curation

Genes (20):
- BRAF (B-Raf proto-oncogene, serine/threonine kinase)
- CALCRL (calcitonin receptor like receptor)
- CCL18 (C-C motif chemokine ligand 18)
- CD163 (CD163 molecule)
- HEY1 (hes related family bHLH transcription factor with YRPW motif 1)
- HSPA4 (heat shock protein family A (Hsp70) member 4)
- HSPD1 (heat shock protein family D (Hsp60) member 1)
- IL4R (interleukin 4 receptor)
- LTF (lactotransferrin)
- MGMT (O-6-methylguanine-DNA methyltransferase)
- NAB2 (NGFI-A binding protein 2)
- NCOA2 (nuclear receptor coactivator 2)
- NES (nestin)
- NPY1R (neuropeptide Y receptor Y1)
- NPY2R (neuropeptide Y receptor Y2)
- RAMP1 (receptor activity modifying protein 1)
- RAMP2 (receptor activity modifying protein 2)
- RAMP3 (receptor activity modifying protein 3)
- STAT6 (signal transducer and activator of transcription 6)
- TIRAP (TIR domain containing adaptor protein)
